Organism: Danio rerio
Source: FishEnrichr library KEGG 2019
Set type: genes taking part in a curated pathway

Genes (22):
hspa5 immp1l immp2l oxa1l sec11a sec61a1a sec61a1b sec61b sec61g sec62 sec63 spcs1 spcs2 spcs3 srp14 srp19 srp54 srp68 srp72 srp9 srpra srprb

Gene set: Protein export
